GO term: RNA polymerase III type 3 promoter sequence-specific DNA binding
Species: Gallus gallus
Database: Gene Ontology annotations
Description: Binding to a sequence of DNA that is a part of a type 3 promoter that controls transcription by RNA polymerase III (Pol III). A type 3 Pol III promoter is composed of elements upstream of the transcription start site, including a TATA box. The human U6 snRNA gene has a type 3 promoter. Type 3 Pol III promoters have not been observed in S. cerevisiae.
Identifier: GO:0001006
Parent terms: is a RNA polymerase III cis-regulatory region sequence-specific DNA binding
Aspect: molecular function
Evidence codes: IBA biological aspect of ancestor; IEA electronic annotation

Genes annotated directly (3):
- BRF2 (BRF2 RNA polymerase III transcription initiation factor subunit): enables, IEA
- MAF1 (MAF1 homolog, negative regulator of RNA polymerase III): enables, IEA
- MTOR (mechanistic target of rapamycin): enables, IEA

Genes annotated directly: enables, IBA (4):
BDP1, BRF1, SNAPC3, SNAPC4
